# G-quadruplex RNA binding

Organism: Dictyostelium discoideum
Source: Gene Ontology annotations
Aspect: molecular function
Evidence codes: IEA electronic annotation

Binding to a G-quadruplex RNA structure, in which groups of four guanines adopt a flat, cyclic hydrogen-bonding arrangement known as a guanine tetrad.

Genes annotated directly (1):
- DDB_G0280119 (hypothetical protein): enables, IEA

Identifier: GO:0002151
Synonyms: G quadruplex binding; G quartet RNA binding
Parent terms: is a RNA binding
